Gene list: regulation of myotube differentiation (GO:0010830)
Species: Drosophila melanogaster
Database: FlyEnrichr library GO Biological Process 2018
Set type: genes annotated to a Gene Ontology biological process

Genes (9):
- zip (zipper)
- eve (even skipped)
- Pax (Paxillin)
- kirre (kin of irre)
- Rho1 (Rho1)
- Mp20 (Muscle protein 20)
- lbe (ladybird early)
- Rok (Rho kinase)
- mspo (M-spondin)
